proton-transporting V-type ATPase complex assembly (GO:0070070)
Homo sapiens, miEAA, GO Annotations indirect mature

microRNAs (38):
- hsa-let-7b-5p
- hsa-miR-101-5p
- hsa-miR-103a-3p
- hsa-miR-125b-5p
- hsa-miR-15a-5p
- hsa-miR-15b-5p
- hsa-miR-16-5p
- hsa-miR-17-5p
- hsa-miR-185-5p
- hsa-miR-188-3p
- hsa-miR-190a-3p
- hsa-miR-195-5p
- hsa-miR-205-5p
- hsa-miR-31-5p
- hsa-miR-3121-3p
- hsa-miR-3202
- hsa-miR-4277
- hsa-miR-4306
- hsa-miR-4432
- hsa-miR-4487
- hsa-miR-4524a-3p
- hsa-miR-4533
- hsa-miR-4643
- hsa-miR-4644
- hsa-miR-466
- hsa-miR-4700-3p
- hsa-miR-4733-5p
- hsa-miR-4768-3p
- hsa-miR-4789-3p
- hsa-miR-4789-5p
- hsa-miR-505-5p
- hsa-miR-5584-5p
- hsa-miR-584-3p
- hsa-miR-6501-3p
- hsa-miR-665
- hsa-miR-6783-5p
- hsa-miR-6824-5p
- hsa-miR-92a-3p
